stearoyl-CoA 9-desaturase activity
Dictyostelium discoideum, Gene Ontology annotations

Catalysis of the reaction: 2 Fe(II)-[cytochrome b5] + 2 H+ + O2 + octadecanoyl-CoA = (9Z)-octadecenoyl-CoA + 2 Fe(III)-[cytochrome b5] + 2 H2O.

Identifier: GO:0004768
Parent terms: is a acyl-CoA desaturase activity
Aspect: molecular function
Evidence codes: IBA biological aspect of ancestor; ISS sequence or structural similarity

Genes annotated directly (3):
- DDB_G0273105 (cytochrome b5 domain-containing protein): enables, ISS; IBA
- DDB_G0288801 (cytochrome b5 domain-containing protein): enables, IBA
- DDB_G0273837 (delta 9 fatty acid desaturase): enables, ISS; IBA
